Organism: Homo sapiens
Source: miEAA, GO Annotations indirect mature

microRNAs (24):
hsa-miR-1295b-5p, hsa-miR-1303, hsa-miR-181a-5p, hsa-miR-184, hsa-miR-1912-3p, hsa-miR-193b-5p, hsa-miR-19a-3p, hsa-miR-19b-3p, hsa-miR-26b-5p, hsa-miR-27a-3p, hsa-miR-27b-3p, hsa-miR-3187-3p, hsa-miR-335-5p, hsa-miR-4435, hsa-miR-4701-5p, hsa-miR-4755-3p, hsa-miR-4804-5p, hsa-miR-483-5p, hsa-miR-500b-3p, hsa-miR-5090, hsa-miR-548s, hsa-miR-588, hsa-miR-6775-5p, hsa-miR-744-5p

microRNA set: cellular response to toxic substance (GO:0097237)
